Organism: Homo sapiens
Source: Enrichr library Rummagene transcription factors
Set type: gene sets mined from supplementary tables of open-access papers
Resource: https://rummagene.com/

Genes (238):
CHSY1, PHF21A, SLC11A1, PPIF, CNN2, WDR77, IRAK3, HOXA9, PCDHGA1, ANKHD1-EIF4EBP3, CERS2, TM2D2, DRC9, ESYT2, SLC16A1, TRPS1, PRPF38B, PSD3, TMEM242, TNFRSF10B, DAZAP2, ZEB2, ARL8B, DDX39B, TRIM25,
CCDC149, B3GALNT2, PLEC, TBC1D2B, TM9SF4, TACC1, PITPNC1, DHX9, PLEK, SYK, ATP6V1C1, KCNN2, CDH23, FBXO5, UHRF2, ENO1, TRIM35, RHOBTB2, ILRUN, FOXP2, FNTB, DUSP6, ARHGEF10, TPT1, DPYSL2,
TFB2M, RSL24D1, BIN3, GGA1, ARID1A, OTULINL, TRA2B, AKT3, TOR1AIP2, SMYD3, PUM3, KIF21B, DOCK8, BRD4, SORT1, S100A11, VAV3, SAFB2, MRFAP1L1, INTS9, ASH2L, USP6, MCM9, PDE7A, PRAG1,
MLLT1, WT1, SENP6, PLEKHA2, DCTN4, CYTH4, IL17RA, GNG7, YWHAZ, RPL5, USP32, SMAP2, PNKD, PEBP4, NCALD, KMT2A, GFI1, CHMP5, PRKDC, SPIDR, TK2, AKR1A1, TNFRSF10C, PHLPP1, CEP350,
BCL2, P2RX7, REEP4, ZYX, VPS45, ADAMTSL4, TADA3, AIF1, ARF1, TNFRSF10D, GNAQ, SETD7, AHRR, CDK6, NSD1, RBM14-RBM4, ZC3H3, MED13L, HFM1, PIPOX, IGF2BP2, LEMD2, NUMB, ATP1A1, CELF2,
KHDC4, MED20, DIPK1A, ACTN4, KLF10, SNX16, SLC20A2, ARPC2, SRGN, MAP3K1, SCARA5, KCNQ1, COQ2, UBTF, COX20, HRH2, TOP1MT, MYO1F, MRFAP1, SLC25A44, DENND1A, DENND3, TNFRSF10A, REEP3, PHIP,
BAALC, MAN1A1, DOK2, EIF4EBP1, RUNX2, DUSP3, MCMDC2, ARHGAP25, SMARCC2, CEPT1, MXI1, NAV1, CTNNB1, SLC38A1, UBAC2, CCDC200, HLA-DMB, DNAJC15, TIPE2, TARBP1, TPT1P8, SDCCAG8, SELPLG, MEF2D, PDE3A,
CDK19, CCM2L, CDC27, GABRR2, LYN, OARD1, MIDEAS, MBP, DEDD2, WDR27, ANKHD1, CYP7B1, PLK3, EIF3E, TNPO1, SCAF11, SFMBT2, RUNX1, USP7, SINHCAF, MACROH2A1, DNAJC5B, CHURC1-FNTB, PSMA1, MR1,
CTDSP2, MPIG6B, CNIH4, SFT2D3, RPS20, UCHL5, NUCKS1, RBM14, DLG2, GTF3A, SLC38A2, AMD1, VXN, LCP2, FNDC3B, NFKBID, PAG1, ZC3H12D, JMJD1C, SH3GL1, CCDC25, PPP3CC, NEMP2, FANK1, CDC14A,
FRS3, GLUL, CD164, INSR, SUPT16H, MYB, ZMIZ1, SRGAP2, CEP85, PNOC, IRF2BP2, ZNF880, PCM1

Gene list: PMC5474565-onc2016488x2.xlsx-Table S4 MLL Target Genes-MLL Fusion Common Target Genes KMT2A
Study: PMC5474565
